response to steroid hormone
Mus musculus, Gene Ontology annotations

Any process that results in a change in state or activity of a cell or an organism (in terms of movement, secretion, enzyme production, gene expression, etc.) as a result of a steroid hormone stimulus.

Identifier: GO:0048545
Synonyms: response to steroid hormone stimulus
Parent terms: is a response to hormone; is a response to lipid
Child terms with annotated genes: response to corticosteroid (180); response to progesterone (35); cellular response to steroid hormone stimulus (151)
Aspect: biological process
Evidence codes: IBA biological aspect of ancestor; IDA direct assay; IEA electronic annotation; IMP mutant phenotype; ISO sequence orthology; ISS sequence or structural similarity

Genes annotated directly (12):
- Abca2 (ATP-binding cassette, sub-family A member 2): involved in, ISS
- Acr (acrosin prepropeptide): involved in, ISO; IEA
- Adh1 (alcohol dehydrogenase 1 (class I)): acts upstream of or within, IDA PMID:8119157
- Bcl2 (B cell leukemia/lymphoma 2): acts upstream of or within, IMP PMID:8170972
- Errfi1 (ERBB receptor feedback inhibitor 1): acts upstream of or within, IMP PMID:19439667
- Gm1110 (predicted gene 1110): acts upstream of or within, IDA PMID:17166261
- Gnrh1 (gonadotropin releasing hormone 1): acts upstream of or within, IMP PMID:17332066
- Hmgb2 (high mobility group box 2): acts upstream of or within, IMP PMID:11262228
- Idh1 (isocitrate dehydrogenase 1 (NADP+), soluble): involved in, ISO; IEA
- Jun (Jun proto-oncogene, AP-1 transcription factor subunit): involved in, IBA; IEA
- Lox (lysyl oxidase): involved in, ISO; IEA
- Tbl1x (transducin beta like 1 X-linked): acts upstream of or within, IMP PMID:14980219

Genes annotated directly: involved in, IEA (16):
Sst, Fos, Ccnd1, Ucp3, Star, Srd5a2, Hsd11b2, Rbbp7, Ca2, Col1a1, Igfbp2, Mdm2, Oxt, Ppp1r9b, Ass1, Cps1

Genes annotated directly: involved in, ISO (6):
Acaa1a, Adra1b, Dab2, Maob, Oxtr, Spp1

Genes annotated directly: involved in, IBA (4):
Junb, Jund, Paqr8, Paqr7

Further genes annotated to more specific terms (254):
Rps6kb1 Ephx1 Usp8 Ntrk3 Got1 Zfp747 Sstr4 Edn1 mt-Nd3 Agtr1b Hnrnpu Cldn1 Comt Il1rn Por Gpi1 Ccdc62 Ptger2 Tgfb3 Avpr1a Adam9 Pf4 Gpr83 Park7 Eif4ebp1
Phb1 Ncoa2 Trim63 Calm3 Abcc1 Sgk1 Nr3c1 Mbp Ptgds Pik3ca Scnn1a Agxt Mettl21c Alad Nr1h3 Ar Pou4f2 Tfpi Dusp1 Gdnf Gabrb1 Hdac6 Calcoco1 Ctsl Neurod1
Esrrg Zfp764 Rhoa Hmgcs2 Mstn Gstp1 Bmp4 Tgfb2 Ptges3 Tat Calm1 Zfp36 Bmp6 Ugt1a9 Atp5f1a Ywhah Hspa8 Casp3 Rbfox2 Wbp2 Foxo1 Rest Tnf Rxrb Aldh3a1
Ube2l3 Kdm4c Bche Pcna Esrrb Fosl2 Pck2 Ppargc1b Slco1b2 Trerf1 Trip4 Ghrhr Sox30 Tacr1 Areg Ncoa1 Fkbp4 Ddit4 Card9 Mgarp Prkn Slc12a3 Alpl Gba1 Ppara
Acsbg1 Mir21a Gkn2 Src Etnppl Txnip Slit3 Ep300 Klf9 Npc1 Casp9 Ube3a Sstr5 Hdac8 Esr2 Jak2 Il10 Csn1s1 Myod1 Nedd4 Tspo Serpinf1 Ubr5 Gsk3a Pias2
Or51e2 Acod1 Calm2 Ugt1a1 Cst11 Pappa Mdk Eif4e Glb1 Isl1 Rxrg Zfp747l1 Rxra Vdr Cyba Calcr Cldn4 Ddx5 Hdac2 Inhba Hmgb1 Crh Med1 Uri1 Smyd3
Cflar Tdo2 Pgr Foxo3 Gper1 Ucn3 Esrra Scgb2a2 Sva Aqp1 Cbr1b Dnaja1 Anxa1 Cdo1 Ghsr Atp1a2 Fam107a Aanat Taf7 Nkx3-1 Agtr2 Ptpru Nefl Sox10 Stk39
Carm1 Cpe Rwdd1 Cpn1 Tbx2 Psmc3ip Scnn1b Fbxo32 Ahr Ccl2 Zfp36l1 Map2k1 Ugt1a8 Stc1 Ifnb1 Srebf1 Il17a Hspd1 Pdx1 Hnmt Ugt1a2 Il6 Pde3a Pik3r1 Zmiz1
Ddx17 Cartpt Agtr1a Mir155 Daxx AA986860 Agl Tmf1 Htr7 Scnn1g Fkrp Npas4 Cybb Sult1a1 Abhd2 Nr3c2 Sstr2 Cbr1 Atp1a1 Zfp36l2 Esr1 Padi2 Ugt1a6a Yap1 Fas
Trh Wnk4 Ucp2 Safb Cad Rpl27 Pck1 Vps54 Ugt1a6b Pdcd7 Gsk3b Kdm3a S100b Zdhhc7 Scgb1a1 Hcn2 Tbx21 Abca3 Cxcl2 Cav1 Fosb Ugt1a7c Rpl32 Adtrp Ucn
Tgfb1 Lcat Epo Slit2
